ABplaaaapp
Caenorhabditis elegans, WormBase anatomy annotations

Embryonic cell of pedigree ABplaaaapp, hyp6 syncytium precursor.

Identifier: WBbt:0006190
Parent terms: is a embryonic cell

Genes expressed here (4):
- egl-18 (Putative transcription factor egl-18): WBPaper00004833
- elt-6 (Transcription factor elt-6): WBPaper00004833
- hcp-3 (Histone H3-like centromeric protein hcp-3): uncertain, WBPaper00005281
- ten-1 (EGF-like domain-containing protein;Teneurin-1;Tox-GHH domain-containing protein): WBPaper00025239

Genes expressed here: WBPaper00040986 (7):
dsl-1, rbm-26, nhr-25, egl-5, ceh-41, zip-8, fkh-4
